Organism: Homo sapiens
Source: ChEA3 tissue library, urinary
Content: genes co-expressed with the factor in samples of this tissue

Co-expressed genes (300):
KIF6, RNFT2, MCF2L2, HINFP, HNRNPA1P54, ZNF774, FEM1A, SLC4A5, STRC, DDX19A, OPRD1, CEP43, TAF8, RILPL1, FAM227A, LYRM7, KCTD19, MYCBPAP, WDR97, TUBGCP4, ZNF500, CATSPER2, CTCFL, CACNG8, AP4S1,
TCEANC2, ARL10, ZBTB8B, DNAH2, CLK3, CYB5R5, GRM6, SAG, KIR3DX1, MAPKAPK5, CBFA2T2, KCNA7, RBM28, PDZD7, FBXL18, ORC6, ZNF26, ADGRD2, GALR1, METTL21A, EHMT1, RPS6KA5, WDR31, RP11-44F14.1, SNX29P2,
CEP89, TADA2A, PPP5D1P, ZNF674, WTIP, PAAF1, C2orf81, XRCC2, CSTPP1, SANBR, PDE12, RAD51D, ZNF200, MYLK3, MSANTD1, CYP1A2, DACT3, MTO1, RILPL2, RP11-169L17.3, CCDC38, C3orf62, SMYD4, SLC27A5, XPNPEP3,
GK5, USP29, SCLY, NMNAT1, CFAP97D1, ZNF793, OPRM1, NUGGC, ZNF70, SLC35D4, RGMA, ELMOD3, TMEM120B, TCEANC, CTD-2206N4.4, DHODH, CCL16, CELP, RP11-551L14.4, YAF2, VPS53, RPS6KL1, TTC7B, BCAS4, MRPL42,
ICA1L, C5AR2, ZNF8, RPLP0P2, MOGAT3, GLB1L3, AGBL1, DRC8, MPLKIP, ALG9, SLC24A4, E2F3P2, EFCAB12, KIAA2012, C1orf167, FBXO48, RP11-111M22.2, FAM221A, LPO, RP11-526A4.1, PRAM1, ZNF568, CRLF3, LRCH3, TLCD2,
KCNB1, DMBT1L1, GTF2IRD2, ATXN2, AACS, ZNF169, RAD54L2, A1BG, OTUD7B, CFAP107, HEMK1, COL20A1, ZCCHC8, UQCRHL, ZNF483, ZNF557, SPIRE2, PNLIPRP1, RP11-307A17.2, ZNF273, ORC4, EFCAB5, TLCD3B, PCDHB1, SLC25A45,
ZNF835, ABCB9, NPFFR1, PCDHGA8, SPP2, IBA57, APBA3, FUT2, IL12RB1, CRYBB2P1, EP400P1, PSMG4, ATAD3B, TCF23, GOSR1, CHST12, LINC02210, OR7D2, DNAH3, ZNF891, SMG1P7, POLN, MYH7B, GOLGA6L22, GTF2IP7,
USP8, METTL8, CRX, RP11-586D19.1, ASB18, RP11-386I23.1, ZNF829, GPALPP1, NIBAN3, RP11-347C12.3, SLC13A4, PLEKHD1, CLCN2, CEACAM8, PTGES3L, ZNF556, AF111168.1, CCDC125, SLC5A5, SLC52A1, ZNF382, LRRC74B, ZNF37BP, AC004813.1, INPP5B,
C12orf76, LGI1, NKAP, TSLIG3C, RP11-10O17.1, C20orf144, SH2D3A, NIM1K, CIMIP5, GRIN2C, MOBP, BNIP3P28, SCAI, SYT5, RP11-286N22.8, ZNF397, PRSS27, MIR9-1HG, CORIN, ATP6V0A2, CHRNB4, ST8SIA1, GFOD2, SEPTIN14, TOR1AIP2,
NOS2P3, GPR82, USP49, P2RX5-TAX1BP3, CTD-3006G17.2, HELB, LETM2, NWD1, MYO15A, HCAR1, GPR137C, ZNF429, ZNF506, AP3B2, NRDE2, ZNF430, C12orf60, SPN, FAAP24, ZNF347, AGO3, ZBTB3, SPATA31C1, DRAXIN, KIAA1328,
PCSK7, THOC5, STKLD1, CA6, MRNIP, C8orf34, PCDHA9, TVP23C, OLA1P3, ZKSCAN3, GSTT4, CLN5, SCAND2P, MRPS17P1, UBXN2A, NLRP12, ARIH1, HSPB9, POM121L7P, RDH13, TMEM236, TMEM78, CA5A, DZANK1, CCDC122,
HYKK, DELEC1, CASP16P, ABHD1, NT5DC3, SLC4A8, IARS2P1, PXMP4, MORN3, ZNF445, ARL17B, TRAPPC2, CACNA1A, MARCKSL1P2, TRUB2, GABPB2, TMEM266, UNGP1, BEND2, ASZ1, ANKS3, KLHDC4, CTD-2521M24.4, NOPCHAP1, SLC25A16

Transcription factor: TFAP4 (transcription factor AP-4)
